Organism: Homo sapiens
Source: Harmonizome dataset JASPAR Predicted Human Transcription Factor Targets 2025
Set type: transcription factor
Association: target gene-transcription factor associations predicted using known transcription factor binding site motifs
Measurement: association by computational motif search

Genes (1480):
AKAP17A, H4C15, COPS2, DDI2, GABRA1, TUSC3, FCRLB, H3C7, OPN1MW3, ITGA10, OR4K17, OR8I2, TRAFD1, CCDC152, ZFP37, ZRANB1, CATSPERB, HYAL4, MYH4, DUSP28, API5, PP2D1, GPR141, OR8H2, OR8U1,
SLC38A1, EYS, PLN, ETFBKMT, FABP9, BUB1B-PAK6, NR2F2, SPTA1, GPHRA, CPA5, OR4N2, NNT, OR5AL1, HINT3, OR2T5, EFCAB3, UGT3A1, DOT1L, HTR3E, TAAR8, RIPOR1, OR2L5, DNAI7, ZFAND2B, SLC9A4,
MRPL48, GMNN, OR10K2, TMEM225B, UBA3, ENTHD1, FAABTP, YY2, ZFHX4, STRADB, MAPRE2, CYLC2, PDE8B, PITRM1, TAX1BP1, ADH7, TAS2R10, OR6Y1, LIPI, TRIM64, ZNF117, ELMOD1, ERV3-1, PGAP4, MSR1,
LYG2, GRWD1, OR5AR1, GOLGA1, SSU72L6, HLA-DQB2, IFNE, CYP7A1, OR4N5, CCR2, TRIM6-TRIM34, AGR3, THEMIS, TRIM49D2, FABP2, LRRC69, ICE1, OR10AG1, IGSF5, PI3, SMR3A, PCDHB13, OR6C2, MGAT4C, TOX4,
STX19, DLC1, MFSD11, PDK4, CST8, FGF12, ETFRF1, GOLGA8N, GMNC, SLC15A5, ZMPSTE24, ASB11, GRIA1, SMARCAD1, NPVF, GRID2, CLDN12, MEF2C, KRT24, OR4C6, RRAGB, SLC25A46, POLR1B, OR2L2, RNF20,
OR4Q2, OR4M2B, GPRC6A, NDNF, CERKL, DEFB114, GLMN, ARHGEF26, PMEL, CNTNAP2, SNRPN, PEX7, VPS72, FOXC2, DEFB130A, RGS1, KLHL41, SLC13A1, C6orf89, OR8S1, POSTN, SLC5A12, CD163, FAM47E-STBD1, OR52A1,
EVI5, OR4K14, ARTN, OR10G7, OR52J3, RBMX, PCDHB11, TMEM178A, MRPS35, IMPG1, DCN, RBMXL2, OMD, ABCA10, GUCY2D, ASB14, CASP1, DMAP1, PCDHA6, CCNG1, OR6C6, S1PR1, GZMH, LEKR1, NEBL,
ZNF519, SPATA9, ANKUB1, MAGOHB, SRI, DDX60L, LRRC70, OR2L13, OCLN, PRR20E, KRT28, OR4F15, RGS21, TAFA2, GABRR2, NPFFR2, TM9SF4, SGMS2, SPINT4, OTOL1, STEAP2, SLC22A7, GIMD1, CR1, NEU3,
PCDHGB3, ENAM, PABPC5, MIURF, LGALS9C, LSM6, JAK2, EPYC, SCN3A, PM20D1, OR2G6, OR10A3, OR2J1, HTR3B, OR5M3, MYPN, OR6N1, GNL3, OR1Q1, TSPAN6, GPR65, DDAH1, TACC1, RPE65, LDHB,
SOX4, VCX3B, OR52E1, TMPRSS4, DYRK1A, RBBP5, TVP23C-CDRT4, CLEC1B, P2RY13, IL23R, LYPLAL1, KLHL10, IL5, EHHADH, PRPS1L1, NUBPL, RFPL4AL1, SPRYD4, RFPL4A, WDR76, CACNG8, ETNK1, MFAP1, PMF1-BGLAP, CPNE2,
OR4F17, NIPSNAP3A, TRIP4, OR10K1, TRAPPC3L, PCLAF, GOLGA8T, GOLGA8H, GOLGA8J, OR4L1, CD200R1, TAAR9, GJE1, OR5L1, OR2AP1, ZNF536, DUXB, DNM3, GJA8, SCYL2, CLEC17A, ZNF124, FMO4, NDEL1, TSPAN19,
ABCB1, LRRIQ1, KIF2B, FNDC7, HECA, ZMAT4, DTHD1, RBM33-DT, FCER1A, SFTA2, SLC38A9, RGS18, IFNG, ADAMTS13, MC2R, OR4P4, GTPBP1, GIMAP2, KCNJ2, CRISP2, SLC26A3, REXO2, CLEC3B, DMXL1, VSIG2,
SPDYE8, DORIP1, ITGAV, COL14A1, SUGCT, ACSS3, FANCC, OR2L3, ERCC1, POLR3F, DEFB107B, OR5L2, DEFB110, PRKG2, LPAR4, TRPM8, FRMPD4, OR5I1, MSRB3, GYS2, LUZP2, ERMP1, OR4K5, OR4K2, GFRA1,
CXXC4, IMMP1L, OR5H6, LYRM7, PCDHB14, PTPRQ, IDO2, CDKL4, MIPEP, TRPC1, CMKLR2, SALL4, ZBBX, EIF4EBP2, OR9K2, RASSF6, CUBN, KIAA0408, TBL1X, UBN2, MTR, NKAPD1, CEP128, DSG4, OR2A7,
LYRM9, OR4Q3, PCNX4, DRC8, SORBS3, SKA3, NAT9, OR8B8, IBSP, XIRP2, DCTN3, P2RY12, HSD17B2, UBQLNL, PIK3C2G, A1CF, ADAM28, NEUROD1, CTIF, DHRS9, KRTAP4-9, PRR27, MYRFL, OR13D1, LOC100996750,
OR10A4, TTC39C, TRPS1, KLRC1, COL4A2, CFHR3, IL31RA, PTP4A1, ITFG1, PRKCH, ZNF770, OSTN, SHROOM3, CYLC1, FMO3, CSN1S1, CFAP73, DEFB130B, SSU72L5, SLC38A12, KRTAP2-2, OR52N4, CDC42EP3, OR8J3, FAM204A,
IGSF6, PCDHGA3, PFKM, RPL4, GLRX5, OR5T3, OR1B1, FUNDC2, ACAD10, IL36RN, HTR4, GEMIN8, ANGPTL3, ALG13, CEACAM21, RNASEL, TECTB, MACC1, DSCAM, OVCH2, RNF133, AFF1, CRYGS, NAPG, HEPACAM2,
OR4S2, PSMC2, DUSP12, SYK, OPN5, ZNF585A, CSGALNACT2, ZC3HAV1, SELENOI, WDCP, BRD3OS, ITPRID1, TRIM51G, INVS, MMP12, CHGA, ZNF681, ATP6V0D2, SMCP, FUBP3, EFCAB11, TDP1, APOL3, CDC14A, NLRP4,
DEFB127, MYO1B, DTX3L, ANKEF1, TNFSF15, TRO, KBTBD11, SLC25A16, SHPRH, VWA5A, PCNX1, PPP1R2C, MAGT1, PTPMT1, MGP, WDR11, ZNF596, PCDH10, CCL18, ANKAR, SEC11C, CARD6, TRPM3, KIAA0825, OR4C45,
MPP2, CACYBP, CLCN3, BMP4, OR4C13, CXCL8, SNX7, LMO1, CABLES1, AMTN, OR6C65, TRPC6, CASP4, CEP290, PCDHB3, OR51A7, OR4N4, PCDHA5, MLPH, ING4, SLC11A2, OPN3, MLANA, OR51M1, OR6C68,
RBL1, TRPC7, AK5, SMIM30, OR9H1, CADPS2, HFE, TSPAN13, PLCL2, LRRC19, FBXO38, DCAF8L2, TMEM156, SAYSD1, WFDC11, CHD1L, TM4SF4, PCDHB6, UGT1A5, TMPRSS11B, GLIPR1L2, CHURC1-FNTB, SLC2A2, RTTN, STRIT1,
PSMA7, TMPRSS11F, GPC3, PPIAL4E, UCHL1, LRRC28, RNASE12, CNKSR2, KLHL8, KERA, WDR72, EXOSC3, UBASH3B, SPX, TRIM73, CRISP1, IAH1, PAK4, UGT2A2, LECT2, PCDH18, POLR3B, OR9A2, OR8B12, CHRFAM7A,
PLGLB1, DNAJB6, TTLL3, ARRDC3, DIRAS3, NME5, AKAP1, CCDC81, OTOA, CFI, AGXT, COL5A2, KCTD6, WASF2, C8A, ACSF3, PAPPA2, CYB5R4, ZNF727, ZPBP, GPC6, ARMCX5, EIF3E, OTX2, UPF3B,
MTAP, OR10A2, TVP23B, MSH5, HADH, RBM14-RBM4, DEFB132, WDR49, CNTN5, SLC38A6, KCNF1, EFCAB13, HSPA1B, RIOK2, STARD3NL, OR14J1, DLX1, CHCHD2, GSTA5, SCO1, SULT1E1, PCDHA10, UNCX, IL15, MS4A1,
LRRN3, OR9I1, MPV17L, FYCO1, OR8H3, TRIM22, CLPSL1, MFN1, RNASE9, GPA33, GNG11, PCGF6, CR2, METTL2B, NDUFA8, NBPF19, IFNAR1, CD200R1L, VANGL2, NKAPL, APOOL, CRYAB, SLCO1B3, OR7C2, TRPA1,
SAMD9L, L3MBTL1, ASB4, KLB, CAPN7, FAM240A, GOLGA8Q, GGA1, MGA, RAPGEF3, CHMP6, OR7A5, CRNKL1, GFRAL, PPIG, RBM27, MUC15, APBB1IP, ZNF620, KRT222, EHF, CMC2, GLYATL3, OR5T1, CLEC7A,
OR2T11, CNBD1, DEFB112, PRKG1, PMEPA1, IFI16, PLGLB2, CLCA4, BCAS4, ZBED3, NUP133, AGPAT5, GABRG2, GABRG1, MMP10, IL33, OR8K1, CD101, SNX12, ZNF619, CLEC2D, RNASE7, NMUR2, CLCN5, ERC2,
RFTN2, BRINP2, TNFAIP3, DEFB106A, ARHGEF10L, SERF1A, SERF1B, ADAD1, BCS1L, CD163L1, CUTC, ATP11C, ABCC9, TMPRSS11D, NEO1, TAS2R39, OR7C1, CSDE1, CXCL11, GHRHR, MON1B, POU2F1, ZNF444, RPS8, CLDN14,
TNFRSF11B, PRXL2A, GRAMD2B, MRNIP, MARCHF9, SPATA31F1, FKBP14, HLA-DMB, SMU1, OR13G1, DCD, GLRB, NFATC4, ACY1, RRH, PCDHGA7, HESX1, OR2M3, GLRX2, HDAC1, ERMN, DEFB119, WFDC10A, AGBL5, BPIFC,
ADAM20, HTN3, CREB5, XPOT, IQCB1, CENPF, REPIN1, CDC73, SPINK14, NUDCD1, SLCO1B1, HMSD, NME9, IQCJ, KRT23, ZNF664, UGT1A3, TMEM176B, LURAP1L, COL4A6, COL4A5, TAS2R9, MYH15, PGC, PM20D2,
GPR87, AP5M1, MTFP1, TMEM126A, SPRY1, MYH1, EIF4H, TUT7, TMC5, TMEM252, QPCT, OR5B2, MRPL15, PHLPP1, MTUS2, TLR10, KLF7, KRTAP19-3, SEMG1, OR7G2, ZKSCAN2, FUT5, MMP1, MYCN, TNMD,
OR4M1, OR5A2, SPAG6, IL18R1, GTPBP8, PFDN4, GLIS3, OR4C11, HAUS2, OR12D2, ATP1B3, FFAR4, LRRC57, MRPL54, CRISP3, OR52H1, CARD18, TXLNB, OR11H4, CSRP3, PLEKHG7, OR5P2, MBNL2, RAB44, IFT22,
LIX1, DTX4, SLC9A9, TBX6, AASDHPPT, NPIPB8, LGSN, CSF1, RGMB, TMEM106A, SNU13, H2BC4, LRIF1, IFT88, FKBP1B, CASQ2, IL26, ELP4, ASXL3, ERVV-1, KLHL15, FANCB, HOXA4, GSTA1, SMIM19,
RIPPLY2, DCTN6, BROX, C8B, LRRK2, RNF125, CAPZA2, COX6C, FIBIN, MAB21L2, UTP14A, PROSER1, ARPP19, RPS6KB1, SCRN3, BPIFB6, MAP3K19, ZBTB8A, OXSM, OR10R2, CYSLTR1, LAPTM4A, BTNL2, PAMR1, ARHGAP24,
NANS, FLVCR1, PCDHGB4, COL28A1, OR2T12, MPZL3, TAF7, CELA2B, ZNF677, OR13A1, TYRO3, USP30, CYP2C19, TJAP1, TUBD1, OR10G9, OR10G8, DBF4B, ATXN7L3B, ANGPTL1, AMACR, LANCL2, ANKRD30B, CEP41, DHRS2,
ABRACL, TMEM167B, RNASE3, MRRF, DEFB105B, TENM3, TCEAL2, FBXL15, TMC1, DNAJA1, ACOT12, LMBRD1, CDK10, FAM216A, SEC24C, DTNA, CEP97, TMEM218, USP53, ADGB, TMEM63B, OR5F1, MYOM2, FCRL5, ARHGAP11B,
DLAT, APTX, DRAM2, ASB18, ZNF41, OR10A7, FDX1, TBX19, GLYAT, ZNF462, OR4C3, TMEM244, ZEB2, OR8A1, LRRTM1, LCE1F, ASB15, CFHR4, TIPARP, TAS2R7, TAS2R3, ANGPT2, CD300E, PCDHGA10, IL12RB2,
IFIT1, FIGN, SNX24, PRRG4, ATP12A, MSX2, SUMO4, STXBP3, FBXW10, OR6K6, MYOT, S100G, KRTAP15-1, ARFIP1, TNPO1, PYROXD1, RNF180, CFC1, DOK5, VDAC2, PRR23D2, MOSPD2, UFL1, HRNR, MYH8,
GPR34, C3AR1, RTRAF, GET1, SELENOK, SLF1, DMAC1, H4C7, PPP4R3C, LINC02610, ZNF892, CIRSR, CSNK2A2IP, FTCDNL1, SRD5A3, PSMB1, FOXN3, COBLL1, INSL5, CTAGE8, SOSTDC1, PAGE5, DBR1, EED, POLN,
APBB2, PSKH2, OR5D16, WDR41, PIH1D2, ZNF708, OR9Q2, PAG1, ZNF670, PRSS56, ZFP69, SLC24A4, ZNF292, OR10G3, RAVER2, ANKRD44, VLDLR, PLXNA4, CMTR1, GNAO1, HAUS3, CA1, HSD3B2, SLC16A9, CRB1,
CD40LG, CD1E, FCGR1A, LRRTM3, CTR9, BCAP29, OR6C3, KRTAP22-2, MTMR9, IL9, RB1CC1, TFEC, IL38, RSPH4A, BAZ1A, SEMA4B, PRPSAP2, PCDHGA9, SEPTIN14, MRPL58, RARS1, OR8J2, PLD3, CDCA4, DISP1,
HSFY2, KRTAP8-1, SCTR, MUC21, OR4C16, WDR54, KIF20B, KLRC4, KDM3A, PIGA, REG3A, CAPN13, PA2G4, OR2AT4, RUNX1, IQCF5, TMEM106B, SCYGR2, ITGA4, ABAT, CFH, PHACTR1, GOLGA8B, ZNF830, RAB33B,
KRTAP1-4, DHRS13, CFAP126, OR4D6, PEX11G, INPP1, AGAP4, ARL13A, VSTM4, OSBP2, SERPINI2, DMRTA1, PATE4, ANKS4B, MAPK4, LMOD3, COX6A2, IL20RB, OR5H15, CNOT12, CXCR5, PNN, DNAJB13, TFAP2B, MBOAT4,
GPATCH2L, HYLS1, APPL2, TBK1, HSF2, FOSB, BPIFA3, TRIM23, BAG2, FZD6, ERP29, ANKRD1, ANXA1, KRTAP9-7, ZC3H11B, HOXB4, PPP4R4, ABCA5, SCN8A, NCK2, SLC39A12, SLC39A14, CAP1, LARP7, SLC35B1,
TRIM40, MCOLN1, PNKD, KCNMB3, FABP7, OR2J3, NME4, EPC1, LYST, TMTC3, RCBTB2, OR51G2, MAGEB10, GPR52, MYO3A, TSLIG1, EQTN, ZNF17, MIER3, ST8SIA3, TXLNA, PCDHA1, PCDHA4, PCDHB16, LTBP1,
NXPE3, LRP12, JAGN1, OR51B2, ARHGAP5, CDK7, COG6, MNAT1, RBM46, HIF1AN, ARHGAP18, SMC6, MRPS30, AP1AR, CWC22, VN1R2, KYAT1, CFAP65, VEGFD, TMEM268, PLPPR5, TOGARAM2, JHY, CFAP299, MTLN,
SSU72L3, OR14L1, SPATA31G1, TRIML2, ZNF302, GLIPR1, AZIN1, SLC25A38, RMND1, CTSV, ROCK2, AICDA, PDHX, SFRP4, NEDD1, SSR3, HOXD8, HOOK3, MAP3K13, PRAMEF12, SPANXN4, DAPK1, EBLN2, CTNNA3, PREX2,
SBDS, KRTAP19-4, ABCG1, SULF1, MANSC1, TFAP2D, HTR2A, NBPF4, UGT3A2, ZKSCAN1, ACTR10, FZD2, ANKRD33, CD83, FER, UBR1, IL17F, TMEM52B, HIGD1B, OR14I1, GALK2, PCDHGA12, OR5AS1, FGF7, DEFB105A,
FAM110A, FNDC3A, PHF5A, TCEAL8, ENSA, KLHL28, TRIM42, PPP2R3C, RPL38, SGK3, ACTBL2, CEPT1, PBOV1, KDM6A, ZNF718, OR2J2, EPC2, CABS1, MRPL50, KRTAP21-1, OR5K2, SCGB2B2, PDCD2L, OR2A42, AIG1,
SEZ6, COQ10B, SLC26A2, ENPP4, COX4I1, CETN3, CPED1, RTCA, NAMPT, KIT, OR8D2, ANXA10, OR4F6, NT5C3B, OR2A14, GZMK, OR6K3, ESR2, C1QTNF2, RARS2, ORC3, UTS2, FAM217A, DDX11, NTPCR,
KIFAP3, OR10X1, OR52E6, GC, USP43, PKD2L2, OR2T8, A4GNT, YAP1, YPEL2, ZNF728, STATH, NAXE, SLCO1B3-SLCO1B7, CCDC196, OOSP4A, DEFB109B, OR4N4C, CIMIP7, HEMK2, SCPPPQ1, DCPH1, DLGAP5, IFI35, ZNF674,
BDNF, NUDT19, TDRKH, OR5K3, CYTIP, ZCCHC8, FASLG, KRT39, KRT35, OR8J1, UTP14C, KDM8, SDF2L1, DAZL, ABCA12, LYZL4, ADRA1B, FOXG1, NR2F1, KANSL3, SLC39A13, ZBTB37, PPIAL4D, PPIAL4G, MOGAT1,
MYL6B, CCT3, EHBP1, MEI4, FER1L5, CDC16, LIPJ, OR52D1, AKR1E2, ADPRH, ATF7IP, PCDHGC3, RNF182, BRIX1, TUBGCP4, MARCHF7, FMC1-LUC7L2, ZSCAN5C, ARB2A, PPIAL4H, GSDMC, KDM1A, ZNF300, FUBP1, SAMSN1,
KRT32, KRTAP3-3, SLC38A3, IDI2, MAT1A, GABRR3, HTATIP2, WDR44, COPS7A, RGSL1, HHAT, GLYATL2, PACRGL, TIGAR, IPO7, OR5AK2, SNTN, DNAJB4, LRRC39, TSHR, CCDC82, ANKH, UTP6, TERF1, RASSF7,
TRPC5OS, BCAT2, C1D, LEMD3, COL15A1, EHBP1L1, C1QB, ATF7, GUCY2F, OR12D3, TRIM74, GPR22, NOL6, TMEM100, MATR3, ZBTB41, JRKL, OR11H6, ATP6V1F, ZNF18, AKAP9, SLC22A14, ZNF99, WSCD1, TLE2,
FAM174A, GPR82, RBMS3, NPIPB3, NPIPB4, TUBA4A, GPHN, RHNO1, IMPG2, SPATA21, SYNPR, IARS2, LMNTD2, CWC27, AKNA, SPRY3, MRTFB, WASHC4, TEX46, SPICP3, KDSR-DT, TAF11L7, INSL4, OR8B4, RWDD2A,
COPS4, OR10Z1, CPA4, DEFB134, CCDC28A, SZT2, FLCN, GHRH, MED8, PRPF18, NR4A2, OR5M10, BRI3BP, NUDT12, TMEM74, RNF103-CHMP3, SLC16A7, GPR158, SRFBP1, DDX42, USP26, AMBN, HEBP1, CCR8, CXCL13,
FLAD1, AP2B1, MUC13, CDH12, SH2D4B, DCAF8, NSUN3, APOD, CYBB, WBP2NL, PIAS1, JAM2, ZFC3H1, FAM9B, OR4C12, GJA1, GPR4, TRMT5, ZMYM4, MGAM, C1GALT1, OBI1, LARGE1, ETDB, DDX59-AS1,
OR1S1, PENK, CRADD, LIMCH1, TRIM50, HNRNPM, STXBP5L, MIA3, KCNC3, KCNJ3, THAP6, SPINK7, SPINK6, PPP3R1, CDC7, OR51B6, RNF185, LAMA2, OR51E2, HEY1, FKBP6, MACROH2A2, OR51C1, KRTAP3-2, POLR3E,
RAI1, CES5A, P2RY2, CWF19L1, GPX2

Gene list: HOXB3
homeobox B3. This gene is a member of the Antp homeobox family and encodes a nuclear protein with a homeobox DNA-binding domain. It is included in a cluster of homeobox B genes located on chromosome 17. The encoded protein functions as a sequence-specific transcription factor that is involved in development. Increased expression of this gene is associated with a distinct biologic subset of acute myeloid leukemia (AML). [provided by RefSeq, Jul 2008] (NCBI Entrez Gene Database, 3213)
Link: https://ncbi.nlm.nih.gov/gene/3213
